Organism: Mus musculus
Source: Gene Ontology annotations
Aspect: molecular function
Evidence codes: IDA direct assay

Genes annotated directly (1):
- Hspb1 (heat shock protein family B (small) member 1): enables, IDA PMID:15731106

GO term: protein kinase C inhibitor activity
Binds to and stops, prevents or reduces the activity of protein kinase C, an enzyme which phosphorylates a protein.
Identifier: GO:0008426
Synonyms: diacylglycerol-activated phospholipid-dependent PKC inhibitor activity; diacylglycerol-activated phospholipid-dependent protein kinase C inhibitor activity; PKC inhibitor activity
Parent terms: is a protein serine/threonine kinase inhibitor activity
